Gene set: protein autoubiquitination (GO:0051865)
Species: Danio rerio
Database: FishEnrichr library GO Biological Process 2018
Set type: genes annotated to a Gene Ontology biological process

Genes (11):
- rnf141 (ring finger protein 141)
- uhrf1 (ubiquitin-like with PHD and ring finger domains 1)
- marchf5l (membrane-associated ring finger (C3HC4) 5, like)
- rnf146 (ring finger protein 146)
- amfrb (autocrine motility factor receptor b)
- ddb2 (damage specific DNA binding protein 2)
- mib1 (MIB E3 ubiquitin protein ligase 1)
- trim71 (tripartite motif containing 71, E3 ubiquitin protein ligase)
- ube2t (ubiquitin-conjugating enzyme E2T (putative))
- prkn (parkin RBR E3 ubiquitin protein ligase)
- mib2 (MIB E3 ubiquitin protein ligase 2)
